Cell type: Horizontal cell, Retina
Species: Mus musculus
Database: CellMarker 2.0
Cell Ontology: CL:0000745
Papers: Scalable analysis of cell-type composition from single-cell transcriptomics using deep recurrent learning. Nature methods 2019 (PMID 30886411) | Hypoxia tolerance in the Norrin-deficient retina and the chronically hypoxic brain studied at single-cell resolution. Proceedings of the National Academy of Sciences of the United States of America 2019 (PMID 30988181) | Reactive microglia and IL1β/IL-1R1-signaling mediate neuroprotection in excitotoxin-damaged mouse retina. Journal of neuroinflammation 2019 (PMID 31170999) | Clarin-1 expression in adult mouse and human retina highlights a role of Müller glia in Usher syndrome. The Journal of pathology 2019 (PMID 31625146)
Tissue: Retina
Condition: normal

Marker genes (5):
- Pax6 (paired box 6): experiment (PMID 30886411)
- Lhx1 (LIM homeobox protein 1): experiment (PMID 30886411, 31170999, 31625146)
- Calbindin: experiment (PMID 30988181)
- Calb1 (calbindin 1): experiment (PMID 31170999, 31625146)
- Neurofilament-H: experiment (PMID 30988181)
